familial meningioma
Rattus norvegicus, Alliance of Genome Resources disease annotations

Identifier: DOID:4586
Parent terms: is a meningioma; is a Hereditary Neoplastic Syndromes
Evidence codes: IEA electronic annotation

Associated genes (6):
- Mn1 (MN1 proto-oncogene, transcriptional regulator): implicated via orthology, IEA based on MN1 (Hsa)
- Nf2 (NF2, moesin-ezrin-radixin like (MERLIN) tumor suppressor): implicated via orthology, IEA based on NF2 (Hsa), Nf2 (Mmu)
- Pdgfb (platelet derived growth factor subunit B): implicated via orthology, IEA based on PDGFB (Hsa)
- Pten (phosphatase and tensin homolog): implicated via orthology, IEA based on PTEN (Hsa)
- Smarce1 (SWI/SNF related BAF chromatin remodeling complex subunit E1): implicated via orthology, IEA based on SMARCE1 (Hsa)
- Sufu (SUFU negative regulator of hedgehog signaling): implicated via orthology, IEA based on SUFU (Hsa)
